Organism: Danio rerio
Source: Gene Ontology annotations
Aspect: biological process
Evidence codes: IMP mutant phenotype

Genes annotated directly (1):
- dchs1b (dachsous cadherin-related 1b): acts upstream of or within, IMP PMID:29738714

GO term: mitotic cleavage furrow formation
Any cleavage furrow formation that is involved in mitotic cell cycle.
Identifier: GO:1903673
Parent terms: is a cleavage furrow formation; is a mitotic cytokinetic process
